Organism: Homo sapiens
Source: miEAA, miRPathDB GO Molecular function mature

microRNAs (14):
hsa-miR-1271-5p hsa-miR-16-5p hsa-miR-183-5p hsa-miR-223-5p hsa-miR-342-3p hsa-miR-377-3p hsa-miR-497-5p hsa-miR-511-3p hsa-miR-548az-5p hsa-miR-548t-5p hsa-miR-551b-5p hsa-miR-583 hsa-miR-8485 hsa-miR-885-3p

microRNA set: insulin-like growth factor-activated receptor activity
